# regulation of growth hormone secretion (GO:0060123)

Organism: Homo sapiens
Source: miEAA, GO Annotations indirect mature

microRNAs (33):
- hsa-miR-219a-5p
- hsa-miR-3692-5p
- hsa-miR-8089
- hsa-miR-4450
- hsa-miR-877-3p
- hsa-let-7b-5p
- hsa-miR-4683
- hsa-miR-454-3p
- hsa-miR-6766-3p
- hsa-miR-98-5p
- hsa-miR-5187-5p
- hsa-let-7e-5p
- hsa-miR-4782-3p
- hsa-miR-215-5p
- hsa-miR-620
- hsa-miR-8087
- hsa-miR-544a
- hsa-miR-7161-5p
- hsa-miR-5589-5p
- hsa-miR-155-5p
- hsa-miR-1270
- hsa-miR-5186
- hsa-miR-4667-5p
- hsa-miR-1322
- hsa-miR-759
- hsa-miR-5189-3p
- hsa-miR-615-3p
- hsa-miR-1246
- hsa-miR-192-5p
- hsa-miR-4731-5p
- hsa-miR-4700-5p
- hsa-miR-548u
- hsa-miR-6857-5p
